Organism: Homo sapiens
Source: Enrichr library Rummagene kinases
Set type: gene sets mined from supplementary tables of open-access papers
Resource: https://rummagene.com/

Genes (1058):
ABCG2, ABHD12B, ABLIM1, ABRACL, ACADM, ACOXL, ACSL1, ACSL3, ACTA1, ACTR6, ACVR2A, ADAMTS16, ADAMTS19, ADCY2, ADCYAP1R1, ADGRD1, ADGRL1, ADRA2C, AFF1, AGL, AGTPBP1, AHSP, AIF1L, AK3, AKAP9,
AKIRIN1, ALDH1A3, ALDH3A2, ALPK2, ALPL, ANKEF1, ANKRD1, ANKRD55, ANKS6, ANO5, ANO9, ANXA3, AP1M2, AP1S3, AP3B2, APELA, APH1B, APOBEC3B, APOBEC3D, APOBEC3F, APOBEC3G, APOBEC3H, ARFGEF3, ARFIP1, ARHGAP12,
ARHGAP28, ARHGAP40, ARL4C, ARL9, ART5, ASB5, ASNS, ASS1, ATAD5, ATF7IP2, ATG5, ATP11C, ATP1B2, ATP8B4, ATXN7L1, AUNIP, AURKC, AZIN1, B3GNT7, BACE2, BACH2, BASP1, BBS9, BCL11A, BEND4,
BEX1, BEX2, BLVRA, BMPER, BOD1L1, BPTF, BRD7, BRWD1, CA12, CAAP1, CABYR, CACHD1, CALB1, CALCR, CAMKK2, CAMKV, CAPN6, CAPRIN2, CARS2, CAV1, CBLC, CBLN1, CBR1, CBR3, CBX1,
CCBE1, CCDC112, CCDC141, CCDC150, CCDC152, CCDC160, CCDC169, CCDC169-SOHLH2, CCDC186, CCDC47, CCDC88C, CCDC91, CCK, CCL26, CCNA1, CCND2, CCNJ, CCR7, CD1D, CD200, CD226, CD24, CD53, CD74, CD9,
CDA, CDC37L1, CDC50B, CDCA2, CDCP1, CDH1, CDH3, CDK12, CDS1, CDX1, CDX2, CDX4, CDYL, CEBPZ, CEBPZOS, CENPE, CENPH, CENPU, CEP70, CERS4, CFC1, CFC1B, CGNL1, CHAC1, CHEK2,
CHMP2B, CHMP4C, CHN2, CHST4, CHST9, CITED2, CKMT1A, CKMT1B, CKMT2, CLDN1, CLDN10, CLDN11, CLDN23, CLDN4, CLDN6, CLDN7, CMC1, CMKLR1, CNTN1, CNTNAP2, COA7, COCH, COLGALT2, COMT, CORO2A,
COX11, COX17, CPT1A, CPT1C, CPVL, CR2, CRABP1, CRABP2, CRIP3, CRLF1, CRLF3, CSE1L, CSMD1, CSRP2, CTH, CXCL12, CXCL14, CXCL5, CXCL6, CXXC5, CYP26A1, CYP27A1, CYP2B6, CYP2S1, DAAM1,
DAB1, DAZAP1, DBNDD1, DCAF4, DCAF4L1, DCAF4L2, DCLK1, DCTPP1, DCUN1D5, DCX, DDX21, DDX25, DDX6, DEK, DENR, DFFA, DGKB, DGKE, DHX33, DHX36, DIAPH1, DIAPH2, DIAPH3, DKK3, DKK4,
DLG2, DLX2, DMD, DMKN, DMRT1, DMRTA1, DNA2, DNAH11, DNAH14, DNAH2, DNAJB6, DNAJC2, DNMT3B, DOCK4, DOCK5, DPM1, DPPA2, DPPA4, DPPA5, DPY30, DRAXIN, DRC11, DSCC1, DSG2, DSP,
DTWD2, DTX3L, DUSP10, DUSP5, DUT, DYDC2, E2F7, EBF2, EDAR, EDNRB, EEPD1, EFEMP1, EFNA1, EGF, EGLN3, EIF4A3, EIF4E3, EIF5A2, EIF5B, ELF3, ELL2, ELMO1, EMB, EMP2, ENPP1,
ENPP5, ENTREP1, EOMES, EPB41L4B, EPCAM, EPHA1, EPPK1, ERBB3, ERC2, ERI1, ERICH1, ERICH2, ESCO1, ESCO2, ESF1, ESRP1, ESRP2, EVA1A, EXOSC3, F11R, FABP5, FABP5P3, FABP7, FAM111A, FAM124A,
FAM135A, FAM169A, FAM174B, FAM20A, FAM221A, FAM3C, FAM89A, FANCF, FAR1, FAR2, FBLIM1, FBXO25, FGF10, FGF12, FGF13, FGF17, FGF19, FGF2, FGF4, FGFBP1, FGFBP3, FHDC1, FHL2, FKBP5, FLVCR1,
FMNL2, FNBP1L, FNDC3A, FOXA3, FOXB1, FOXF1, FOXH1, FOXN3, FSD1, FST, FTH1, FZD3, FZD5, GABARAPL1, GABARAPL3, GABBR2, GABRA5, GABRB3, GABRP, GAD1, GADD45G, GAL, GALNT3, GAN, GBX2,
GCA, GCC2, GCH1, GCNT1, GCNT2, GDAP1, GDF3, GDPD2, GFPT1, GINS1, GJC1, GLB1L3, GLDC, GLIPR1L1, GLTP, GNAI1, GNB4, GNB5, GPHA2, GPR160, GPR83, GPRC5B, GRB14, GRB7, GRHL2,
GRHL3, GRID2, GRIK3, GRIN2A, GRM4, GSTO1, GSTO2, GTF3A, GTSF1, GUCY2C, HACD2, HACL1, HAND1, HAS2, HAS3, HCN4, HCRTR2, HEBP2, HELLS, HERC6, HHIPL2, HHLA1, HLTF, HMGN5, HNMT,
HNRNPM, HOMER1, HOOK1, HOXA1, HOXA3, HOXA5, HOXA7, HOXB2, HOXB3, HOXB5, HOXB6, HOXC10, HOXC4, HOXC6, HOXC8, HOXC9, HOXD8, HOXD9, HPDL, HPGD, HPS3, HPSE, HSBP1, HSD17B4, HSPA4,
HSPB8, HSPH1, HTATSF1, HVCN1, ICA1, ID1, ID2, ID3, ID4, IDH1, IDO1, IFIT1, IFIT1B, IFIT2, IFITM1, IFITM3, IFNLR1, IGFBP4, IGSF1, IL15, IL17RD, IMPA1, IMPG1, INHBE, IQGAP2,
IRF6, ITGA6, ITGAM, ITGB5, ITM2A, ITPR1, JADE2, JPH1, JUP, KCND2, KCNG1, KCNH5, KCNH8, KCNJ6, KCNS3, KCTD14, KDF1, KDM6A, KDM7A, KHDRBS3, KIF1A, KIF5C, KITLG, KLF5, KLF8,
KLHL23, KLK5, KLKB1, KRAS, KRT19, KRTCAP3, L1TD1, LAD1, LAMC2, LARP7, LBH, LCK, LCP1, LDB2, LDHC, LECT2, LGALS12, LGALS3BP, LGR4, LGR5, LNX2, LONRF1, LRAT, LRBA, LRRFIP1,
LSM4, LSM6, LSR, LY75, LY75-CD302, LYPD6B, MAB21L1, MACC1, MAD2L2, MAGEA10, MAGEA11, MAGEA3, MAGEA4, MAGEA6, MAGEA8, MAGEA9, MAGEA9B, MAGI1, MAGI2, MAK16, MAL2, MAP3K9, MAP4K1, MAP7, MAP9,
MAPK10, MARCHF1, MARK1, MARVELD2, MARVELD3, MB21D2, MBNL3, MBP, MBTD1, MCC, MCM8, MCOLN3, MDGA2, MDN1, MED12L, MEGF10, MESP1, MET, METTL8, MFAP3L, MFHAS1, MGAT4C, MGST1, MICU2, MIXL1,
MLF1, MME, MNS1, MOSPD1, MPP7, MPZL3, MREG, MRS2, MSH2, MT1X, MT2A, MTCL1, MTERF1, MTHFS, MTX2, MUC3A, MUC3B, MYCN, MYCT1, MYO5C, MYO6, MYSM1, NAA15, NAF1, NANOG,
NANOGP1, NANOGP8, NAT1, NAT2, NDRG3, NEB, NEDD4L, NELL2, NEO1, NFE2, NFE2L3, NFXL1, NFYB, NHSL1, NIPA1, NIPA2, NKAIN2, NKD1, NLGN4X, NLGN4Y, NLRP12, NMRK2, NMU, NODAL, NOG,
NOPCHAP1, NOS2, NPFFR2, NPY, NQO2, NSUN2, NSUN7, NTS, NUB1, NUDC, NUDT15, OAS1, OAT, OCIAD2, OCLN, OFD1, OGDHL, OIP5, OLFM2, OPRK1, OR52A5, ORC2, OSGIN2, OSTF1, OVOL1,
P3H2, PADI2, PAH, PAIP2B, PALB2, PAWR, PAX3, PCDH10, PCED1B, PCP4L1, PCSK1, PCSK9, PDCD2L, PDE1B, PDE6G, PDHB, PDK1, PDK3, PDLIM1, PERP, PET117, PFDN4, PFKFB2, PGAP2, PGM1,
PGM2L1, PGRMC1, PHC1, PHF20, PIK3CB, PIM1, PIM2, PIP4K2C, PIPOX, PITHD1, PIWIL2, PLCH1, PLEKHA5, PLEKHG6, PLP1, PLSCR1, PLXDC2, PMAIP1, PMEL, PNO1, PNPT1, POLG2, POLR2K, POLR3G, POU2F3,
POU5F1, POU5F1B, PPAT, PPID, PPL, PPM1B, PPM1H, PPM1N, PPP1CC, PPP1R14C, PPP1R1A, PPP1R2, PPP1R2B, PPP1R2P1, PPP1R3B, PPP2CA, PPP2R5A, PPP3CA, PRDM14, PREX2, PRKAA2, PRKCI, PRKCQ, PRKD3, PRKG1,
PRKX, PRKY, PRLR, PRMT6, PROM1, PRRG3, PRSS16, PRSS8, PRTG, PRUNE2, PSAT1, PSIP1, PSMB8, PSMD12, PSME3, PSTPIP2, PTBP2, PTBP3, PTCHD1, PTGER2, PTGIS, PTK2B, PTPN14, PTPN2, PTPN20,
PTPN4, PTPN6, PTPRZ1, PUS7, PXN, PXYLP1, PYCARD, PYGL, PYY, PYY3, QSER1, RAB15, RAB17, RAB25, RAB39A, RAB39B, RAB3B, RAB3IP, RAD50, RAP1GAP2, RARG, RASEF, RASGEF1B, RASL11B, RASSF3,
RASSF8, RASSF9, RB1CC1, RBFOX1, RBM46, RBM47, RBP1, RBP7, RCN2, RDH14, RHEBL1, RIC3, RIGI, RIMKLB, RIMS2, RIPK2, RIPK4, RIT2, RLN1, RLN2, RND2, RND3, RNF125, RNF144B, RNF19A,
ROR2, RPF2, RPS6KA6, RRAS2, RTN3, RUNX1T1, RYK, SACK1B, SACK1F, SALL1, SALL4, SAMD12, SAMHD1, SATB2, SAV1, SCAMP5, SCG3, SCGB3A2, SCML2, SCN2A, SCNN1A, SCO1, SDC2, SDR16C5, SEL1L3,
SEMA3E, SEMA5A, SEMA6A, SEPHS1, SEPHS2, SERBP1, SERINC3, SERINC5, SERPINB2, SERPINB5, SERPINB9, SERPINE2, SERPINI2, SETD4, SETD6, SETX, SFRP2, SGK1, SH2D4A, SH3BGRL2, SHANK2, SHISA2, SHISA6, SHISA9, SHMT1,
SIAH1, SIRT1, SKA1, SKA3, SKAP2, SLC12A2, SLC15A1, SLC16A12, SLC18B1, SLC25A32, SLC25A39, SLC25A48, SLC27A6, SLC2A1, SLC2A14, SLC2A3, SLC2A4, SLC35A3, SLC38A1, SLC38A4, SLC38A9, SLC39A10, SLC39A14, SLC44A5, SLC52A3,
SLC7A11, SLC7A14, SLC7A3, SLC7A8, SLCO1A2, SLCO2A1, SLFN11, SLFN13, SMARCA1, SMC3, SMC6, SMIM24, SMPDL3B, SNAI1, SNCA, SNRPB2, SNRPN, SNURF, SNX10, SOHLH2, SORT1, SOX2, SOX4, SP5, SP6,
SP7, SP8, SPATA16, SPATA6, SPINK5, SPINT1, SPINT2, SPRY4, SPTSSB, SREK1IP1, SRSF1, SS18L2, ST14, ST6GALNAC5, ST8SIA6, STAP2, STC2, STEAP2, STIL, STK26, STK31, STRBP, STYK1, SUCLA2, SUCO,
SULT1C2, SUZ12, SYNE4, SYNGR2, SYNJ2BP, SYT1, SYT4, SYT6, TAC1, TACR1, TAF4B, TAGLN3, TATDN1, TBC1D32, TBC1D4, TBXT, TCF7, TCHP, TCL1A, TCL1B, TDP2, TDRD12, TDRKH, TDRP, TESK2,
TET1, TFAP2A, TFAP2C, TFCP2L1, TFDP2, TGFA, TGIF2, TIGD4, TIMP4, TJP2, TLCD1, TLE1, TLK2, TMC6, TMCO4, TMEM123, TMEM125, TMEM132B, TMEM154, TMEM170A, TMEM185A, TMEM54, TMEM70, TMEM74B, TMEM92,
TMOD1, TMPRSS13, TNFRSF11B, TNFRSF21, TNFSF14, TNFSF15, TNNI3, TNNT1, TNRC6C, TNS4, TOR3A, TOX, TPD52, TPK1, TRA2A, TRAF3IP2, TRAF5, TRDN, TRH, TRIM36, TRIM37, TRIM71, TRIML2, TRIP10, TRMT6,
TRPC7, TRPM3, TSGA10, TSPEAR, TSTD1, TTC29, TTC39C, TTC9, TTLL6, TUBA4A, TUBB2A, TUBB2B, TUFT1, TUNAR, TXLNG, TXN, U2SURP, UBE2F, UBE2K, UBLCP1, UBN2, UBXN2B, UCHL3, UGP2, UGT3A1,
UGT3A2, UNC13A, UNC5D, UNG, UNK, UPF3B, URB2, USP1, USP25, USP28, USP36, USP44, USP53, USP9Y, UTP18, UTP6, VAMP8, VANGL1, VASH2, VAT1L, VAV3, VGLL3, VRTN, VSIG10, VSNL1,
VWDE, WDR72, WFDC2, WIPF3, WNT3A, WNT5A, WNT5B, WNT8A, WWP1, XKRX, XPOT, XRCC2, ZAP70, ZBTB16, ZBTB44, ZDHHC23, ZFP36L1, ZFP42, ZFP64, ZFR2, ZIC2, ZIC3, ZIC5, ZNF107, ZNF208,
ZNF277, ZNF334, ZNF518A, ZNF729, ZNF91, ZNF99, ZNRF3, ZSCAN10

Set: PMC9109599-EMS143927-supplement-Supplementary Tables.xlsx-Table 3B-Table 3B Genes Differentially Expressed Adj P Value 0 05 Between WNTd KDR CXCR4 And WNTd KDR CXCR4- Cells KDR
Study: PMC9109599
